B-WICH complex
Homo sapiens, Harmonizome dataset GO Cellular Component Annotations 2023

Link: http://amigo.geneontology.org/amigo/term/GO:0110016
Set type: cellular component
Association: gene-cellular component associations from curated gene annotations
Measurement: association by literature curation

Genes (7):
- BAZ1B (bromodomain adjacent to zinc finger domain 1B)
- DDX21 (DExD-box helicase 21)
- DEK (DEK proto-oncogene)
- ERCC6 (ERCC excision repair 6, chromatin remodeling factor)
- MYBBP1A (MYB binding protein 1a)
- SF3B1 (splicing factor 3b subunit 1)
- SMARCA5 (SNF2 related chromatin remodeling ATPase 5)
